Organism: Homo sapiens
Source: GenCC gene-disease validity submissions

Genes (1):
- SLC6A8 (solute carrier family 6 member 8): definitive (x-linked, ClinGen) PMID:8473283 PMID:11326334; strong (x-linked, Labcorp Genetics (formerly Invitae)) PMID:22281021; supportive (x-linked, Orphanet) PMID:20301745; strong (x-linked, PanelApp Australia) PMID:16738945 PMID:27604308; 2 more

Disease: creatine transporter deficiency
Identifier: MONDO:0010305
